regulation of necrotic cell death (GO:0010939)
Homo sapiens, miEAA, GO Annotations indirect mature

microRNAs (4):
- hsa-miR-335-5p
- hsa-let-7c-5p
- hsa-miR-103a-3p
- hsa-miR-486-5p
